myosin II complex
Candida albicans SC5314, Gene Ontology annotations

A myosin complex containing two class II myosin heavy chains, two myosin essential light chains and two myosin regulatory light chains. Also known as classical myosin or conventional myosin, the myosin II class includes the major muscle myosin of vertebrate and invertebrate muscle, and is characterized by alpha-helical coiled coil tails that self assemble to form a variety of filament structures.

Identifier: GO:0016460
Parent terms: is a myosin complex
Aspect: cellular component
Evidence codes: IBA biological aspect of ancestor

Genes annotated directly (3):
- CAALFM_C503370CA (uncharacterized protein): part of, IBA
- MLC1 (Mlc1p): part of, IBA
- MYO1 (myosin 1): part of, IBA
